(S)-10-Hydroxycamptothecin
Homo sapiens, Probes & Drugs

Targets (9):
- CASP1 (caspase 1): biochemical pActivity 4.8
- CASP7 (caspase 7): biochemical pActivity 4.8
- CYP3A4 (cytochrome P450 family 3 subfamily A member 4): biochemical pActivity 4.9
- HBB (hemoglobin subunit beta): biochemical pActivity 4.9
- IMPA1 (inositol monophosphatase 1): biochemical pActivity 5.0
- KMT2A (lysine methyltransferase 2A): biochemical pActivity 4.65
- MEN1 (menin 1): biochemical pActivity 4.65
- RORC (RAR related orphan receptor C): biochemical pActivity 5.48
- TOP1 (DNA topoisomerase I): inhibitor; cellular pActivity 6.96
